Organism: Homo sapiens
Source: ChEA3 tissue library, adipose
Content: genes co-expressed with the factor in samples of this tissue

Co-expressed genes (300):
RP13-1056D16.2, BCAS2P2, NPM1P8, CTD-2179L22.1, SMARCE1P1, RP11-775J23.2, ATP5PBP7, RCC2P4, KB-1205A7.1, OR7E162P, UBE2D3P2, AC073109.2, CYCSP38, GAPDHP51, C1QBPP2, NACA4P, COX6CP16, RP13-93L13.2, PSMD8P1, NPM1P37, SOX2, THUMPD3P1, CYCSP52, NPM1P49, RP11-672L10.5,
RP11-164H5.1, RP11-92C4.4, RP5-1053E7.3, RP11-30K9.7, COP1P1, PMPCAP1, PGAM1P2, AC092569.2, MTHFD1P1, ZFAND6P1, RP4-570O12.2, SUCLA2P3, KCTD9P5, RP11-388B24.4, RP11-109P14.8, VDAC1P11, PA2G4P1, NUTF2P7, RP11-538P18.1, RPL7AP38, RPL7L1P12, RP1-101G11.2, AC092573.2, RP11-44N17.1, OLA1P1,
PIN4P1, CTAGE10P, PRR13P4, FOXN3P1, IGBP1P3, RPL7P5, AFG3L2P1, RPL7AP60, DCAF8L2, EIF5AP4, GAPDHP29, RP11-241J12.3, RP3-507I15.1, RP11-429H5.1, RPLP0P11, DNAH12, RP11-347C18.1, ATP5F1BP1, RPS8P6, CNOT7P1, TCEA1P3, CTA-714B7.4, RP11-524L6.2, SETP10, RPL17P51,
PKMP4, GAPDHP37, LA16C-3G11.7, AC079305.5, VDAC1P5, EEF1B2P2, RP3-514P16.1, UBE2NL, RYKP1, KRT18P33, CTC-398G3.2, FAF2P1, RBMXP1, AF131215.1, RPL36AP21, RP11-325O24.2, RPS4XP6, RP11-516A11.1, GAPDHP63, RP11-603K19.1, CYCSP1, ATP5MC2P1, RPS8P3, RP11-229A12.2, SLC31A1P1,
EEF1A1P16, DNAJB1P1, PPP1R14BP2, RP11-379K17.5, TBCAP1, RPL12P21, EEF1A1P17, ALDOAP2, CTB-23I7.2, RP11-458F8.3, RP11-253I19.4, VDAC1P2, RPL4P3, AC108039.1, GMFBP1, RPL36AP6, AC104651.2, CYCSP33, HSPD1P2, GS1-590J6.2, TECRP2, COX5BP1, AC114755.4, PAICSP2, DYNLL1P3,
RP11-356M20.1, DOCK11P1, KRT19P1, RPL24P4, PA2G4P2, PRKAR1AP1, AC104076.2, RPL15P1, COPS5P1, EEF1A1P12, RP11-265G8.3, VPS35P1, PKMP1, ATP5F1AP7, RP11-674I16.1, HSPD1P8, RPS15AP25, ALDOAP1, TCP1P1, RP1-136J15.5, EXOC5P1, RP11-204K16.1, CTD-2538A21.1, RP11-543B16.2, RPSAP11,
RANP6, IPO7P2, GAPDHP65, CTD-2061E19.1, BTF3P4, KRT89P, RP11-567G24.1, WWP1P1, RPS7P6, RP3-426I6.2, SOCS5P5, AC016716.1, RPS4XP21, PIP5K1P1, RP11-313E4.1, SETP1, RP11-384B12.2, MTCO1P24, EEF1GP3, NUFIP1P1, RP11-30M20.1, RP11-12P19.2, RANP5, RPL29P24, BRD7P5,
RP11-460I13.6, SLC25A5P8, RP11-440K22.1, RPSAP28, AC099535.4, AC009413.2, MUC15, PCNPP3, GAPDHP44, RP11-154D3.1, BTF3P7, RPL31P11, RP4-654C18.1, RP11-347H15.2, RPS17P2, RNF5P1, RPSAP25, RP11-543E8.2, NPM1P43, RPSAP23, ABCD1P5, AC068137.13, RP1-261D10.1, VTI1BP1, AC006445.6,
RP4-785G19.2, RP11-214N15.5, EIF5AP2, H3P38, VEZF1P1, RP11-54I5.1, RP11-389O22.4, DHX9P1, RP11-138H8.4, IMMTP1, NPM1P52, RP11-697N18.1, ATP6V1E1P1, SBF1P1, MEMO1P3, AP000619.6, RP11-104D3.2, RP11-272G22.2, RP11-307I14.2, RP11-296A18.5, RP3-406A7.1, RANP8, RP3-406A7.3, RP11-343B5.1, SMARCE1P3,
RPL7P57, RPL21P13, RPS4XP19, RP3-417G15.1, RP11-367O10.1, RP11-215P8.1, KRT8P5, SEPHS1P4, RP11-126D17.1, YWHABP1, RP11-329A14.2, AC017079.3, CTD-2102P23.1, BTF3L4P1, FOXJ1, RP11-77P16.1, EEF1A1P15, PSMA6P1, AC083862.6, CCT4P1, RPS4XP17, RPL17P20, NDUFB9P2, TUBB8P9, CHCHD3P1,
RP11-265B8.5, EEF1A1P7, AC026271.5, RP11-147K6.2, FABP3P2, RP11-829H16.2, BIRC8, RPL4P4, RPL34P33, CTD-2122P11.1, RP3-352A20.1, AC010492.2, CTAGE12P, RP11-451J24.1, RPS15AP9, SP3P, PGK1P2, TNRC18P2, CYCSP48, EEF1A1P38, AC104131.1, PON1, RP1-182O16.1, ACTN3, EEF1A1P10,
RP1-146I3.1, RPL12P4, SETP3, VDAC2P2, RHBDF1P1, AC016772.4, ANP32BP3, MTND5P10, SUMO4, RP5-966M1.4, CSNK1A1L, RP11-286H14.4, TGIF1P1, VDAC1P10, SRP72P1, PROS2P, HPRT1P2, RP11-438O11.1, SUCLG2P2, SERBP1P3, RP1-22N22.1, RP11-274J2.1, RPS19P1, ALDH7A1P3, CTB-85P21.1

Transcription factor: PRDM9 (PR/SET domain 9)
